# thick actin cables

Organism: Schizosaccharomyces pombe
Source: PomBase single-locus phenotype annotations

A physical cellular phenotype observed in the vegetative growth phase of the life cycle in which cells form actin cables that are thicker than normal.

Genes whose perturbation gives this phenotype (5):
- skb15 (p21-activated protein kinase inhibitor Skb15): skb15+ (wild_type, Knockdown, microscopy) PMID:12764130
- cdc12 (cytokinetic formin Cdc12): cdc12(FH1FH2-2) (partial_amino_acid_deletion, Overexpression, cell growth assay) PMID:12796476
- ain1 (alpha-actinin): ain1-CH1 (partial_amino_acid_deletion, Not assayed or wild type, microscopy) PMID:28338873
- fim1 (fimbrin): fim1-A2 (partial_amino_acid_deletion, Overexpression, microscopy) PMID:11694585
- rng2 (IQ motif containing GTPase activating protein): rng2+ (wild_type, Overexpression, microscopy) PMID:19713940

Further genes annotated to more specific terms (1):
adf1

Identifier: FYPO:0002437
Synonyms: increased actin cable thickness; thick actin cables during vegetative growth; thick formin-nucleated actin cables
Parent terms: is a abnormal actin cable morphology
Child terms with annotated genes: thick actin cables in medial region (1)
